# positive regulation of nematode larval development (GO:0061063)

Organism: Caenorhabditis elegans
Source: WormEnrichr library GO Biological Process GeneRIF Predicted zscore
Set type: genes predicted for the term from their co-expression with genes already linked to it

Genes (200):
F57G12.1, clc-7, goa-1, atat-2, cdgs-1, F35D2.3, C32D5.7, sup-12, F54E4.3, ceh-48, dhcr-7, unc-6, clc-6, C05E11.3, ZK287.1, inx-5, cwn-2, dgk-2, W03G11.4, F53C3.3, T28F4.1, T23B3.2, T23F11.4, dct-1, B0353.1,
C44H9.7, nhr-100, faxc-1, dep-1, gldi-7, mps-2, mig-10, F55D12.1, C48B4.3, T19C3.4, T13H5.1, magu-4, sdn-1, gldi-4, ugt-50, F42C5.9, F14B8.6, iff-2, efn-2, unc-115, smp-1, marc-4, W04A8.4, frm-2, irx-1,
cki-1, ncx-3, dyf-7, C17H11.6, sym-2, ceh-6, nab-1, wrk-1, ftt-2, unc-129, pab-2, ags-3, unc-62, syd-9, mab-5, flh-2, mapk-15, rabr-1, pros-1, asd-2, cutl-16, insc-1, C33D9.6, rgs-1, F53B3.5,
kal-1, ZK512.11, svop-1, elt-3, apb-1, clc-5, ceh-20, prkl-1, tsp-17, F52G3.1, F20C5.6, Y119C1B.10, F47G4.4, sem-4, nex-4, elt-6, F26F2.8, sto-4, apl-1, F38B6.6, jkk-1, R10E11.6, twk-49, tsp-20, pptr-1,
vab-3, F57A8.1, C16H3.3, pha-4, T14B1.1, E01G6.2, B0286.1, set-19, tbx-2, C05E11.7, Y116F11A.6, K09F5.6, his-71, F20C5.5, fos-1, dpy-10, egl-30, Y50E8A.5, F07A5.4, bkip-1, F45E1.1, sox-3, C17G1.5, nlr-1, ceh-34,
cog-1, mec-6, daf-19, ptr-5, agr-1, W06H8.6, C02B10.3, ttbk-7, zig-10, aqp-2, sad-1, syd-2, F14B4.1, epc-1, eva-1, rhgf-2, C29H12.6, ZC487.1, F58H1.5, lin-39, cst-1, egl-5, del-2, bath-38, rab-28,
K01A2.4, vab-9, ham-2, ace-3, ttx-1, R148.5, hhat-2, rcan-1, exc-9, C35E7.4, ddr-2, ifa-3, ric-3, pmpl-1, acy-1, lin-11, T02E9.5, ldb-1, F53C3.4, ceh-88, fbxo-11.2, dyf-11, nlf-1, pqn-18, Y110A2AL.4,
zag-1, F11D5.1, F33G12.6, cutl-28, cey-1, obr-3, fkb-7, Y67D8C.9, nhr-127, eat-16, F26F12.3, rsbp-1, tbb-4, lin-33, flcn-1, nmtn-1, magu-3, somi-1, let-522, dsh-1, magu-2, miz-1, clc-2, nsy-4, cnb-1
